# Dyssegmental dysplasia, Silverman-Handmaker type

Organism: Homo sapiens
Source: Orphanet rare diseases and associated genes

Dyssegmental dysplasia, Silverman-Handmaker type is a rare, genetic, primary bone dysplasia disorder, and lethal form of neonatal short-limbed dwarfism, characterized by anisospondyly, severe short stature and limb shortening, metaphyseal flaring and distinct dysmorphic features (i.e. flat facial appearance, abnormal ears, short neck, narrow thorax). Additional features may include other skeletal findings (e.g. joint contractures, bowed limbs, talipes equinovarus) and urogenital and cardiovascular abnormalities.

Associated genes (1):
- HSPG2 (heparan sulfate proteoglycan 2): disease-causing germline mutation(s), PMID:11279527

Identifier: ORPHA:1865
Parent terms: is a Spondyloepiphyseal dysplasia and spondyloepimetaphyseal dysplasia; is a Rare disorder with pigmented sclera; is a Proteoglycan-related bone disorder
